Organism: Homo sapiens
Source: Harmonizome dataset HMDB Metabolites of Enzymes
Set type: metabolite
Association: protein-metabolite associations by manual literature curation
Measurement: association by literature curation

Genes (19):
- GSTT2B (glutathione S-transferase theta 2B)
- GSTA5 (glutathione S-transferase alpha 5)
- GSTA2 (glutathione S-transferase alpha 2)
- GSTA3 (glutathione S-transferase alpha 3)
- GSTO1 (glutathione S-transferase omega 1)
- GSTM4 (glutathione S-transferase mu 4)
- MGST3 (microsomal glutathione S-transferase 3)
- GSTT1 (glutathione S-transferase theta 1)
- GSTA4 (glutathione S-transferase alpha 4)
- MGST1 (microsomal glutathione S-transferase 1)
- GSTM5 (glutathione S-transferase mu 5)
- MGST2 (microsomal glutathione S-transferase 2)
- GSTM3 (glutathione S-transferase mu 3)
- GSTK1 (glutathione S-transferase kappa 1)
- GSTA1 (glutathione S-transferase alpha 1)
- GSTP1 (glutathione S-transferase pi 1)
- GSTM2 (glutathione S-transferase mu 2)
- GSTM1 (glutathione S-transferase mu 1)
- GSTO2 (glutathione S-transferase omega 2)

Set: 1-Nitro-5-glutathionyl-6-hydroxy-5,6-dihydronaphthalene
A peptide that has formula C20H24N4O9S. (Chemical Entities of Biological Interest Ontology, CHEBI_34100)
Link: http://www.hmdb.ca/metabolites/HMDB60326
